Organism: Candida albicans SC5314
Source: Candida Genome Database phenotype annotations

Genes whose perturbation gives this phenotype (1):
- CUP5 (H(+)-transporting V0 sector ATPase subunit c): repressible, heterozygous diploid, classical genetics, repressive conditions, doxycycline or tetracycline PMID:23913543

Phenotype: chemical compound accumulation: decreased (quinacrine)
Parent terms: is a chemical compound accumulation: decreased
